intraciliary transport involved in cilium assembly
Drosophila melanogaster, Gene Ontology annotations

The bidirectional movement of large protein complexes along microtubules within a cilium that contributes to cilium assembly.

Identifier: GO:0035735
Parent terms: is a intraciliary transport; part of cilium assembly
Aspect: biological process
Evidence codes: IBA biological aspect of ancestor; IEA electronic annotation; IMP mutant phenotype

Genes annotated directly (4):
- Cby (Chibby): involved in, IMP PMID:22508513
- CG3769 (uncharacterized protein): involved in, IEA; IBA
- dila (dilatory): involved in, IEA; IBA
- Ttc26 (Tetratricopeptide repeat domain 26): involved in, IBA
